Organism: Caenorhabditis elegans
Source: Alliance of Genome Resources disease annotations
Evidence codes: IEA electronic annotation

Associated genes (2):
- C05C8.7 (mannose-6-phosphate isomerase): implicated via orthology, IEA based on MPI (Hsa)
- ZK632.4 (putative mannose-6-phosphate isomerase): implicated via orthology, IEA based on MPI (Hsa)

Disease: congenital disorder of glycosylation Ib
A congenital disorder of glycosylation I that is characterized by protein-losing enteropathy, cyclic vomiting, profound hypoglycemia, failure to thrive, liver fibrosis, protein-losing enteropathy with hypoalbuminaemia, life-threatening intestinal bleeding of diffuse origin, protein C and S deficiency, low anti-thrombine III levels and has material basis in compound heterozygous mutation in the gene encoding mannosephosphate isomerase on chromosome 15q24.
Identifier: DOID:0080554
Synonyms: carbohydrate-deficient glycoprotein syndrome type 1B; CDG1B; CDG, GASTROINTESTINAL TYPE; CDG Ib; CDGIb; congenital disorder of glycosylation 1b
Parent terms: is a congenital disorder of glycosylation type I; is a autosomal recessive disease
